Bacterial DNA ligase (Bact ligA)
Therapeutic Target Database, literature-reported target

Gene: Bact ligA
Synonyms: ligA; Polydeoxyribonucleotide synthase [NAD+]; NAD+-dependent DNA ligase
Class: Phosphoric ester ligase
EC number: EC 6.5.1.2
Function: DNA ligase that catalyzes the formation of phosphodiester linkages between 5'-phosphoryl and 3'-hydroxyl groups in double-stranded DNA using NAD as a coenzyme and as the energy source for the reaction. It is essential for DNA replication and repair of damaged DNA.

Drugs by highest clinical status
Investigative: 5-(methylthio)thiophene-2-carboxylic acid (inhibitor); 7-(4-methoxyphenyl)pteridine-2,4-diol (inhibitor); (2-hydroxyphenyl)(4-hydroxyphenyl)methanone (inhibitor); 3-amino-2-(benzylideneamino)-5-mercaptophenol (inhibitor); 2,3-dioxoindoline-7-carboxylic acid (inhibitor)
